Organism: Homo sapiens
Source: Enrichr library Rummagene kinases
Set type: gene sets mined from supplementary tables of open-access papers
Resource: https://rummagene.com/

Genes (41):
CYP2C18, TP53, CYP2C9, POLE, NQO1, TET2, ZNF703, AMER1, ASXL1, KMT2B, NOTCH3, FAT1, EXT1, CDKN1C, SGK1, CREBBP, PTPN13, NOTCH2, MTOR, MLH3, DPYD, ERCC4, PBRM1, TSC2, TEK,
ESR1, CYP2C19, FANCA, CXCR4, GRM8, CBLB, CASP8, IGF1R, CHD8, RAC3, AXL, RET, EXT2, GATA6, PDGFRA, BRCA2

Set: PMC9685809-DataSheet 2.pdf-48-PDK1 PDK1
Study: PMC9685809
